Organism: Bos taurus
Source: Gene Ontology annotations
Aspect: biological process
Evidence codes: IBA biological aspect of ancestor; IEA electronic annotation

Genes annotated directly (5):
- VPS54 (VPS54 subunit of GARP complex): involved in, IEA
- MYLK2 (myosin light chain kinase 2): involved in, IBA
- RYR1 (ryanodine receptor 1): involved in, IBA
- MYH7 (myosin heavy chain 7): involved in, IEA
- RYR2 (ryanodine receptor 2): involved in, IBA

Further genes annotated to more specific terms (42):
ANK2, ATP1B1, CACNA2D1, CHRNA1, CHRNB1, CHRND, CHRNE, CHRNG, CSRP3, GAA, GRK2, GSN, JSRP1, KCNA5, KCNH2, KCNJ2, KCNJ5, KCNQ1, MB, MYH14, MYL2, MYL3, PIK3CA, SCN11A, SCN1A,
SCN1B, SCN2B, SCN3B, SCN4B, SCN5A, SNTA1, STAC, STAC3, SYNM, TCAP, TNNC1, TNNI1, TNNI3, TNNT1, TNNT2, TNNT3, TPM1

GO term: striated muscle contraction
A process in which force is generated within striated muscle tissue, resulting in the shortening of the muscle. Force generation involves a chemo-mechanical energy conversion step that is carried out by the actin/myosin complex activity, which generates force through ATP hydrolysis. Striated muscle is a type of muscle in which the repeating units (sarcomeres) of the contractile myofibrils are arranged in registry throughout the cell, resulting in transverse or oblique striations observable at the level of the light microscope.
Identifier: GO:0006941
Synonyms: sarcomeric muscle contraction
Parent terms: is a muscle contraction
Child terms with annotated genes: skeletal muscle contraction (19); cardiac muscle contraction (30)
